Set: abnormal mesenchymal cell proliferation involved in lung development
Species: Mus musculus (genes given as human orthologs)
Database: Harmonizome dataset MPO Gene-Phenotype Associations
Description: anomaly in the ability of the differentiating lung mesenchymal cell population to undergo expansion by cell division in the developing lung (Mammalian Phenotype Ontology, MP_0011146)
Link: http://www.informatics.jax.org/searches/Phat.cgi?id=MP:0011146
Set type: phenotype
Association: gene-phenotype associations from phenotyping studies of knockout mice
Measurement: association by various assays depending on phenotype

Genes (9):
- CRH (corticotropin releasing hormone)
- CCN2 (cellular communication network factor 2)
- FOXM1 (forkhead box M1)
- WNT2 (Wnt family member 2)
- WNT7B (Wnt family member 7B)
- PDGFRA (platelet derived growth factor receptor alpha)
- GLI2 (GLI family zinc finger 2)
- ADRA2B (adrenoceptor alpha 2B)
- FGF9 (fibroblast growth factor 9)
